# ZNF404 (zinc finger protein 404)

Organism: Homo sapiens
Source: ChEA3 tissue library, liver
Content: genes co-expressed with the factor in samples of this tissue

Co-expressed genes (300):
GS1-259H13.13, TMF1, ZNF550, RP11-834C11.7, NLRP3P1, GPN1, RCN1, TMED7-TICAM2, RAB40A, DCP1A, LINC03124, ZFP90, CCL27, CSPG4P5, INHCAP, MYLK4, RPS4XP16, OBI1, LA16C-306E5.2, OR8T1P, TPTE2P5, AC092835.2, MRPS31P4, BMS1P3, MATN1,
PPP1R2, THAP9, RPSAP41, SLC30A5, RP11-496H1.1, RP11-475I24.9, AC018804.6, RP11-262H14.11, RPS9P1, CH17-13I23.3, MIPEPP3, TBC1D26, RP11-23J9.7, CTD-2207L17.1, RP11-274B21.13, RP11-553K23.2, ALX3, RP4-614O4.11, PFN1P6, ADRB3, HSD3BP5, RP11-456N14.6, CD99P1, PRIM2, VPS11,
RP4-777O23.3, UBE2Q2P6, ENPP7P4, DFFBP1, SRP54-AS1, STRIP1, ZNF883, AP002884.2, RP11-266K4.1, SCAMP1, RP11-727A23.1, PPIEL, CTD-2666L21.1, FER1L5, RP11-204M4.2, RP11-23J9.6, HNRNPCP2, RNF2P1, RP11-96C23.11, TSTD3P, TNNI3K, SMURF2P1, SPTLC1P1, MRPS31P5, RP11-453E17.3,
ERICH6, RP11-848P1.9, ANKRD7, RP11-322E11.6, GLUD1P3, RP11-303G3.6, GPR79P, DEFB109D, RCN1P2, RP11-758I14.3, TEX12, OR2A1, BMS1P4, AF011889.5, SUGT1P1, MED27, CLDN34, RP11-403F21.4, AC243587.1, HMGN2P5, LINC02881, AC007969.5, RPL23AP34, ZNF705A, OR2C3,
RP11-17M15.2, WASHC2FP, ATE1OSP, ZNF705EP, FXYD6-FXYD2, RP11-123K3.4, LMAN1L, FAM238B, PCBP2P1, AC092798.2, BEND3P3, ZNF23, RP11-111F5.5, ZNF337, AC010642.2, CEP164P1, PDXDC1, ZNF518A, SPDYE18, LRRC63, AC005779.2, RP11-382B18.5, ADAM20P1, ENPP7P7, RP11-343C2.9,
RP11-77K12.5, SIGLEC22P, BMS1P7, AC007228.8, ZNF267, RIOX1, ZNF322, H3P4, ZNF415, AC213203.1, RP11-403I13.4, BP-2171C21.2, API5P2, CCDC150P1, RP11-467J12.4, GCSHP3, BMS1, FGF11, AC023908.1, RP11-369J21.13, RP11-795F19.5, ZSCAN32, FAM25A, FAM238A, GLUD1P6,
RP11-214K3.25, RP11-74C1.2, RP11-1277A3.2, RP11-157L3.6, CCDC179, HSFY2, RP11-307N16.6, RP11-84A14.6, IMPA1P1, RP11-702H23.2, YTHDF3, AC000095.12, AC144568.4, XX-FW81066F1.2, RFPL3S, ULK4P2, RP5-1173I20.1, HCG22, SCGB1A1, RP11-58C22.1, GJA9, RP11-342A23.1, MUC22, RP13-210D15.4, SPINK7,
RP11-403P17.5, BMS1P21, RP5-937E21.8, OR5AK2, RP11-346J10.2, LINC00674, SLC6A21P, EEF1DP2, CTD-2547E10.6, RP11-15B24.3, PPP1R2P2, RP11-128B16.5, C1QTNF9B, RP11-434D12.1, CALML3, RP1-37E16.12, PSMB3P2, H3-7, EIF2AK3, FAM86HP, RP11-100G15.12, RP11-343C2.7, ST3GAL1P1, RP11-104G3.2, RP11-407P15.1,
MRPL35P3, UCHL3, PSPC1P1, CTD-2285G11.1, PARGP1, OFD1P6Y, CLCA4, ST13P5, PGBD4P3, RP11-403I13.9, CSNK1G1, RBM4B, EXO5, IDI2, RP11-69H7.2, SVIL2P, RP11-741G21.1, RP11-505K9.4, DNAAF4, RP3-465N24.5, UBE2Q2P2, NUS1P2, TMEM260, AL365273.1, CH17-478G19.2,
POLR1H, RP11-1221G12.2, DUXAP8, FAM91A1, RP11-464D20.2, RP11-611O2.3, AC007389.1, RPL23AP51, FRG2KP, RP11-508N22.9, RP11-478C6.2, ADAD2, MED28P7, TRIM26BP, CA5B, FAM90A26, RP11-727A23.8, ORC3, RP11-73B2.6, ESRRAP2, WASHC2EP, PTCHD3P1, RP11-98L12.2, AC010547.9, TSSK1B,
RP11-885B4.2, SYNJ2BP-COX16, CTD-2313N18.7, RP11-605P22.1, ADH7, FGF10, SAA2-SAA4, BRD3OS, RP11-206L10.8, AC018735.1, PCBP2, MYOT, PFN1P3, PGA5, HNRNPA1P7, GET1P1, FADS2B, UBE2L2, ENPP7P1, CWC15, RP11-402G3.3, FAM25BP, ANTXRLP1, AC009120.3, RP11-25H11.1,
AC130709.1, FAM91A3P, C3orf80, HOXA1, RPL13AP7, MGAT2, CCPG1, ASB15, CLCP1, PRPF18, CHSY3, CIBAR1, C5orf67, AC093724.2, RP11-27I1.4, TRGV1, PYY2, RP11-212P7.1, RP11-119D9.4, RPL13P6, CFAP99, SHQ1, OR6M3P, RPS21P4, MED6
